# histone pre-mRNA stem-loop binding

Organism: Homo sapiens
Source: Gene Ontology annotations
Aspect: molecular function
Evidence codes: IBA biological aspect of ancestor; IEA electronic annotation; IPI physical interaction; ISS sequence or structural similarity

Binding to a conserved stem-loop structure found in histone pre-mRNAs.

Genes annotated directly (2):
- SLBP (stem-loop histone mRNA binding protein): enables, ISS; IBA; IEA
- ERI1 (exoribonuclease 1): enables, ISS

Complexes and other annotated entities (1):
- SLBP-SLIP1 complex: enables, IPI PMID:23286197

Identifier: GO:0071207
Parent terms: is a pre-mRNA binding
